Organism: Homo sapiens
Source: miEAA, NPInter mature

microRNAs (7):
- hsa-miR-874-3p
- hsa-miR-30a-3p
- hsa-miR-2115-3p
- hsa-miR-30e-3p
- hsa-miR-361-3p
- hsa-miR-30d-3p
- hsa-miR-4328

microRNA set: FRMD8
